Organism: Mus musculus
Source: Gene Ontology annotations
Aspect: molecular function
Evidence codes: IBA biological aspect of ancestor; IEA electronic annotation; ISO sequence orthology

Genes annotated directly (6):
- Cd248 (CD248 antigen, endosialin): enables, IBA
- Clec14a (C-type lectin domain family 14, member a): enables, IBA; IEA; ISO (part of cell migration involved in sprouting angiogenesis; occurs in endothelial tip cell; occurs in external side of plasma membrane) PMID:25745997
- Gabbr1 (gamma-aminobutyric acid type B receptor subunit 1): enables, ISO; IEA
- Itgav (integrin alpha V): enables, IEA; ISO
- Itgb8 (integrin beta 8): enables, IEA; ISO
- Mepe: enables, IBA

GO term: extracellular matrix protein binding
Binding to a protein that is part of an extracellular matrix.
Identifier: GO:1990430
Parent terms: is a protein binding
